microRNA set: regulation of nucleocytoplasmic transport
Species: Homo sapiens
Database: miEAA, miRPathDB GO Biological process mature

microRNAs (21):
- hsa-miR-143-3p
- hsa-miR-155-5p
- hsa-miR-15b-5p
- hsa-miR-193b-3p
- hsa-miR-199a-5p
- hsa-miR-200a-3p
- hsa-miR-200c-5p
- hsa-miR-218-5p
- hsa-miR-221-3p
- hsa-miR-222-3p
- hsa-miR-223-3p
- hsa-miR-23a-3p
- hsa-miR-27a-3p
- hsa-miR-331-3p
- hsa-miR-378a-3p
- hsa-miR-4761-3p
- hsa-miR-484
- hsa-miR-494-3p
- hsa-miR-550a-3p
- hsa-miR-668-3p
- hsa-miR-9-5p
